# BHLHE41 (basic helix-loop-helix family member e41)

Organism: Homo sapiens
Source: ChEA3 tissue library, breast
Content: genes co-expressed with the factor in samples of this tissue

Co-expressed genes (300):
SSPN, NTRK2, SYNM, FZD1, TAGLN, SOX9, NDRG2, ACTA2, IRX1, CXCL16, KIT, TACSTD2, CCL28, ZFP36L1, RBPMS, FZD7, NCK2, MTUS1, CLDN8, KIAA1217, IL34, KDR, ETV6, CX3CL1, FIBIN,
FBXO32, CYYR1, C1RL, SORBS2, DENND2B, LMOD1, NGFR, MYLK, SPON1, SPARCL1, PIGR, RCAN2, BBOX1, GPRC5B, ISM1, ECRG4, CEACAM1, ADAMTS5, PROM1, TRABD2B, VWA1, PLA2R1, EGR2, NTN4, PTN,
KRT15, CSRP1, GABRP, MYH11, PDLIM4, CNN1, MYL9, KAZN, WFDC2, KLK10, ARHGEF40, DAB2IP, ZBTB7C, SERPING1, KLK7, KCTD12, TCF7L2, BACE2, SLC34A2, DCN, TMEM51, C1S, CMTM7, OSBPL1A, FMO2,
ARL4C, ENTREP1, C1R, JUN, PLEKHG1, LOXL4, TRIOBP, PPP1R12B, FAM114A1, AK5, SOX10, PDLIM3, IRF2BP2, CTSH, NFIX, ISLR, CLDN11, CALD1, VAMP2, PLSCR4, FAM13A, MGP, A2M, NFIB, GNA11,
ZNF608, PADI2, HLF, RHOJ, PALLD, GRAMD2B, CTSO, COL14A1, KRT23, SMARCA2, HIC1, SAV1, LTBP2, EGR1, MELTF, CFTR, IRS2, STAC2, MMP7, CYB5R2, SH3PXD2B, JCHAIN, RP11-65B7.2, CGNL1, MRAS,
SFRP1, IGHA2, OSR1, ADCYAP1, CBX7, ANO1, KLK5, GAS7, ITGA9, NCOA7, TGFB1I1, WDTC1, SMYD1, PLEKHS1, LTF, CEBPD, PDZRN3, ARID5A, GSN, SESTD1, LITAF, DPYSL3, RUNX1, COL8A2, MBNL2,
SPRY1, GLT8D2, SNX18, MIA, ITGB8, KLK6, RAB11B, MFGE8, ZNF521, SOSTDC1, SLC28A3, ANTXR1, RGL1, LY75, LBH, ZNF853, FXYD6, PXDC1, HS3ST2, NEURL3, MFAP4, MYO5B, WWTR1, LTBP3, RERE,
RPS6KA2, CTSK, PALMD, SKI, LYNX1, FAM20C, TFCP2L1, ANXA11, RARRES1, VWA5A, NCCRP1, TIMP3, SELENON, PLEKHA4, ARRDC3, NRP2, IGFBP3, NANOS1, IGSF10, PDGFD, RPTN, FOXI1, AHDC1, IFFO2, NFIC,
THBS2, AQP1, SERPINF1, PIK3R1, TNN, PDGFRB, H6PD, ST6GALNAC5, RNASE1, SELENOP, ECE1, MXI1, MDFIC, TLR1, PCDH8, TSHZ3, ADGRL4, MYH9, ARHGAP1, MPZL1, CD93, FTH1P15, CITED4, PLPP3, CRYAB,
PRRX1, MAML2, KLK8, SSBP3, LPAR6, BHLHE40, ARHGEF37, RNASE4, CXCL12, SUN2, MXRA5, ATP6V1B1, SFRP2, ADGRA2, TNFSF10, TBC1D4, ANGPTL2, MMP2, PER2, TK2, CDH19, CDC42EP5, TCF4, MTND4LP30, IGKV2OR2-2,
STX12, LUM, PARVA, PHC1, STAT3, TRPV4, ZFP36L2, RASD1, IGF1, MARCKS, DEPP1, CA3, ZBTB4, COL16A1, IGHA1, VANGL2, FNDC1, SUSD6, TMEM98, GSTA1, CHL1, BOC, C11orf96, SH3RF2, CD34,
CDC42EP1, ZYX, CYBRD1, CPXM2, EFS, DCHS1, SGK1, EDN3, RPL18AP3, DCHS2, PLPP1, NFIA, RCAN1, ID4, SLC5A1, TTC9, NR3C2, TTC22, PDGFRA, IGKV2-40, FILIP1L, ZNF358, IRF2BPL, COL6A1, GBP2
